Organism: Mus musculus (genes given as human orthologs)
Source: Harmonizome dataset MPO Gene-Phenotype Associations
Set type: phenotype
Association: gene-phenotype associations from phenotyping studies of knockout mice
Measurement: association by various assays depending on phenotype

Genes (17):
- BARX2 (BARX homeobox 2)
- COL12A1 (collagen type XII alpha 1 chain)
- COL6A3 (collagen type VI alpha 3 chain)
- EFEMP1 (EGF-like fibulin extracellular matrix protein 1)
- FST (follistatin)
- HOXC10 (homeobox C10)
- INHBA (inhibin subunit beta A)
- INHBB (inhibin subunit beta B)
- MSTN (myostatin)
- MTOR (mechanistic target of rapamycin kinase)
- NOS1 (nitric oxide synthase 1)
- PAX7 (paired box 7)
- PPARGC1A (PPARG coactivator 1 alpha)
- RPS6KB1 (ribosomal protein S6 kinase B1)
- SLC6A6 (solute carrier family 6 member 6)
- WFIKKN1 (WAP, follistatin/kazal, immunoglobulin, kunitz and netrin domain containing 1)
- WFIKKN2 (WAP, follistatin/kazal, immunoglobulin, kunitz and netrin domain containing 2)

Set: abnormal skeletal muscle weight
any anomaly in the average skeletal muscle weight (Mammalian Phenotype Ontology, MP_0010237)
Link: http://www.informatics.jax.org/searches/Phat.cgi?id=MP:0010237
